Organism: Mus musculus
Source: Enrichr library KOMP2 Mouse Phenotypes 2022
Set type: genes associated with a phenotype
Resource: https://www.mousephenotype.org/

Genes (70):
Actr5 Alg8 Ankmy2 Asf1a Bicc1 Bmp4 Cdk8 Ckap5 Clcc1 Cmtr2 Csk Ctbp2 Dbn1 Ddx6 Dennd1a Dhx29 Diaph3 Dsp Ehbp1 Eloa Faf2 Glmn Got2 Greb1l Hyls1
Ift172 Ift43 Ift52 Ift54 Ift88 Ints10 Ipo9 Junb Krit1 Mdh2 Nadk2 Ndufs7 Nog Nr6a1 Nsmce2 Nufip1 Opa1 Pcgf1 Pcnp Pdhb Phgdh Pibf1 Pigq Pole2 Ppp1r35
Psmg1 Rad1 Rad9a Rgl1 Romo1 Sfmbt2 Rfc1 Slc30a9 Smo Srd5a3 Tbx20 Tead1 Tedc2 Tmem70 Ube2f Ubtf Uggt1 Vcan Vps54 Zmym2

Set: Abnormal Embryo Turning (MP:0001700)
